# mrna transcription from rna polymerase ii promoter

Organism: Homo sapiens
Source: Harmonizome dataset GO Biological Process Annotations
Set type: biological process
Association: gene-biological process associations from curated gene annotations
Measurement: association by literature curation

The cellular synthesis of messenger RNA (mRNA) from a DNA template by RNA polymerase II, originating at an RNA polymerase II promoter. (Gene Ontology, GO_0042789)

Genes (13):
ARNT, MED1, POU5F1, SRF, DDIT3, ZBTB1, LMO2, FLNA, SOX18, MYOG, C5AR1, HIF1A, SOX17

Link: http://amigo.geneontology.org/amigo/term/GO:0042789
